Xanthonycticebus pygmaeus: curated Gene Ontology annotations
Source: UniProt-GOA
Evidence codes: ISS sequence or structural similarity

mitochondrial inner membrane (cellular component, GO:0005743)
- MT-CYB (Cytochrome b): located in, ISS
